Organism: Homo sapiens
Source: Enrichr library Rare Diseases AutoRIF Gene Lists
Set type: genes associated with a disease
Resource: https://amp.pharm.mssm.edu/geneshot/

Genes (23):
PTER, SOX9, MECP2, GMPS, CAD, UQCRB, AIDA, COPS7A, FGFR3, TBX5, AMT, SSB, MEIS2, ATN1, REN, IGFBP2, CEL, ZFPM2, MSC, GATA6, SCD, ATP6V1G1, MOS

Gene list: Pallister-Killian mosaic syndrome
